Organism: Homo sapiens
Source: Enrichr library Rare Diseases GeneRIF Gene Lists
Set type: genes associated with a disease
Resource: https://www.ncbi.nlm.nih.gov/gene/about-generif

Genes (108):
ADORA2A, ALS2, ANG, APOE, APP, ARHGEF28, ATXN1, ATXN2, C19orf12, C9orf72, CAMK1G, CASP3, CCNF, CHCHD10, CHCHD2, CHGB, CHI3L1, CHMP2B, CRYAB, CST3, CYBB, DCTN1, DNAJB2, ELAVL1, EPHA4,
ERBB4, EWSR1, FIG4, FUS, GDNF, GLE1, GPNMB, GPX3, GRN, HDAC1, HFE, HLA-DRB5, HNRNPA1, HNRNPA2B1, HNRNPA3, HSF1, HSPA1A, HSPA8, HSPB1, HSPB8, HTT, KCNIP1, KEAP1, KIFAP3, LRSAM1,
MAPT, MATR3, MIR206, MIR338, MTHFR, NEFH, NEFL, NEK1, NFE2L2, NRG1, OPTN, P2RX7, P4HB, PABPC1, PARK7, PFN1, PINK1, POLDIP3, PON1, PPARGC1A, PRKN, PRMT1, PTEN, RAB1A, RAB29,
RBM45, SETX, SIGMAR1, SIRT1, SLC1A2, SLC30A3, SMN1, SMN2, SNCA, SOD1, SPG11, SQSTM1, SS18L1, SUSD2, TAF15, TARDBP, TBK1, TBP, TFG, TGM2, TIA1, TMEM106B, TNF, TNPO1, TREM2,
TUBA4A, UBQLN1, UBQLN2, UNC13A, VAPB, VCP, VEGFA, ZNF512B

Set: Amyotrophic lateral sclerosis
